GLRX5 (Homo sapiens): relations recorded in curated interaction databases

GLRX5 interacts with ACO2 (BioGRID) [PMID 31536960]; AIFM1 (BioGRID) [PMID 31536960]; AK2 (BioGRID) [PMID 31536960]; AK4 (BioGRID) [PMID 31536960]; ALDH4A1 (BioGRID) [PMID 31536960]; APP (BioGRID) [PMID 21832049]; ARF1 (BioGRID) [PMID 26344197]; ATP5F1A (BioGRID) [PMID 27499296]; BOLA1 (BioGRID) [PMID 26344197, 27499296, 27532772, 27532773, 33961781]; BOLA3 (IntAct/BioGRID) [PMID 26344197, 27499296, 27532772, 27532773, 30137089, 32296183]; C15orf48 (BioGRID) [PMID 27499296]; C1orf198 (BioGRID) [PMID 31536960]; CHCHD10 (BioGRID) [PMID 27499296]; CHCHD2 (BioGRID) [PMID 27499296]; CISD3 (BioGRID) [PMID 27499296]; CLIC4 (BioGRID) [PMID 31536960]; CLPP (BioGRID) [PMID 31056398, 32628020]; CMPK1 (BioGRID) [PMID 31536960]; COQ7 (BioGRID) [PMID 27499296]; COQ9 (BioGRID) [PMID 27499296]; COX4I1 (BioGRID) [PMID 31536960]; CRYZ (BioGRID) [PMID 31536960]; CTSB (BioGRID) [PMID 31536960]; DGUOK (BioGRID) [PMID 31536960]; DHRS4 (BioGRID) [PMID 27499296].
GLRX5 interacts with ELAC2 (BioGRID) [PMID 26344197]; ENO1 (BioGRID) [PMID 31536960]; ETHE1 (BioGRID) [PMID 31536960]; FXN (BioGRID) [PMID 31536960]; GABARAPL2 (BioGRID) [PMID 31536960]; GATD3 (BioGRID) [PMID 31536960]; GLOD4 (BioGRID) [PMID 26344197]; GRHPR (BioGRID) [PMID 31536960]; GSTP1 (BioGRID) [PMID 31536960]; GUK1 (BioGRID) [PMID 31536960]; HADH (BioGRID) [PMID 31536960]; HINT1 (BioGRID) [PMID 31536960]; HINT2 (BioGRID) [PMID 31536960]; HLA-B (IntAct) [PMID 17353931]; HSCB (IntAct/BioGRID) [PMID 24606901, 28380382]; HSPD1 (IntAct/BioGRID) [PMID 29568061]; IDH2 (BioGRID) [PMID 31536960]; IMMP2L (IntAct/BioGRID) [PMID 31617661]; ISCA2 (BioGRID) [PMID 31536960]; KEAP1 (IntAct/BioGRID) [PMID 21988832]; LACTB2 (BioGRID) [PMID 31536960]; LAP3 (BioGRID) [PMID 31536960]; LATS1 (BioGRID) [PMID 35941108]; MGST3 (IntAct) [PMID 29568061]; MPST (BioGRID) [PMID 31536960].
GLRX5 interacts with MRM1 (BioGRID) [PMID 29568061]; MSRB3 (BioGRID) [PMID 31536960]; MTPN (BioGRID) [PMID 31536960]; NDUFS3 (BioGRID) [PMID 27499296]; NME4 (BioGRID) [PMID 27499296]; NR2C2 (BioGRID) [PMID 30463901]; PAICS (BioGRID) [PMID 26344197]; PARK7 (BioGRID) [PMID 31536960]; PDK1 (IntAct/BioGRID) [PMID 29568061]; PMPCA (BioGRID) [PMID 31536960]; PPA2 (BioGRID) [PMID 31536960]; PRDX2 (BioGRID) [PMID 31536960]; PRDX5 (BioGRID) [PMID 31536960]; PRDX6 (BioGRID) [PMID 31536960]; PSAP (BioGRID) [PMID 31536960]; RAB11FIP5 (BioGRID) [PMID 31536960]; SDHAF3 (BioGRID) [PMID 27499296]; SDHAF4 (BioGRID) [PMID 27499296]; SPATA20 (BioGRID) [PMID 27499296]; SPR (BioGRID) [PMID 31536960]; SRI (BioGRID) [PMID 31536960]; TBCA (BioGRID) [PMID 31536960]; TCOF1 (BioGRID) [PMID 31536960]; TRAP1 (BioGRID) [PMID 34079125]; TRMT61B (IntAct/BioGRID) [PMID 29568061].
GLRX5 interacts with TXN (BioGRID) [PMID 26344197, 31536960]; TXNDC12 (BioGRID) [PMID 31536960]; VHL (IntAct) [PMID 17353931]; WDSUB1 (BioGRID) [PMID 35831314]; ZFYVE1 (BioGRID) [PMID 33499712].
GLRX5 is affected by di-mu-sulfido-diiron(2+) (IntAct) [PMID 14681455, 22746225, 27532772, 32910989]; glutathione (IntAct) [PMID 14681455, 22746225, 27532772, 32910989].
GLRX5 is in a complex with BOLA1 (IntAct) [PMID 14681455, 22746225, 27532772, 32910989]; BOLA3 (IntAct) [PMID 14681455, 22746225, 27532772, 32910989].